Organism: Homo sapiens
Source: Harmonizome dataset CCLE Cell Line Gene CNV Profiles
Set type: cell line
Association: gene-cell line associations by copy number variation of gene across cell lines
Measurement: copy number variation by microarray

High copy number (1654):
NKX6-1, IBSP, HM13, BCL2L1, KLHL8, LINC00028, HSD17B13, HSD17B11, JPX, DEFB116, DEFB118, DEFB119, WDFY3, MIR4451, GPAT3, DEFB123, DEFB122, DSPP, MIR374B, WDFY3-AS2, MCTS2, REM1, COQ2, MIR548O2, SPP1,
DEFB124, DEFB121, NUDT9, MIR421, HM13-AS1, MIR374C, HSP90AB3P, COX4I2, DMP1, SPARCL1, CDS1, ID1, MIR3193, MIR5705, HPSE, NAA11, SEC31A, THAP9-AS1, THAP9, BMP3, LINC01094, PRKG2, LIN54, FGF5, ENOPH1,
HNRNPDL, TMEM150C, SCD5, ANXA3, MIR575, LINC00575, HNRNPD, PRDM8, LINC01088, PAQR3, FRAS1, HELQ, MRPS18C, ABRAXAS1, LOC100506746, C4orf36, SLC10A6, PTPN13, ZNF727, LINC01005, ZNF679, YWHAEP1, ZNF680, LOC641746, ZNF735,
ZNF107, ZNF138, ZNF736, ZNF117, ZNF273, ERV3-1, DEFB115, MEPE, LOC100287704, ZNF733P, AUTS2, MIR4276, HMGB2, CEP44, SAP30, HAND2, HAND2-AS1, HPGD, FBXO8, SCRG1, SLC16A2, MIR374A, ZCCHC13, MIR545, GALNT7,
LOC339568, SACK1D, DHX35, PPP1R16B, SLC32A1, ACTR5, CFAP299, BMP2K, NAP1L6P, FTX, PABPC1L2B, PABPC1L2A, GK2, LINC00989, PCAT4, ANTXR2, MRPL1, SOWAHB, AFF1, STBD1, MIR4450, CCDC158, CNOT6L, CXCL13, KIAA1755,
LBP, BPI, TGM2, VSTM2L, TTI1, RPRD1B, ARHGAP40, CCNI, SEPTIN11, CCNG2, ADIG, CTNNBL1, SNORA71C, SNORA71B, SNORA71A, SNORA71E, SNORA60, SNHG17, SNHG11, SNORA71D, NUP54, RALGAPB, EIF2S2, RALY, MIR4755,
CHMP4B, FAT1, MIR4462, MDGA1, TBC1D22B, PIM1, CCDC167, CMTR1, MTCH1, PI16, FGD2, FLJ38576, ADAM29, GLRA3, MIR3654, TLR3, LOC100506122, SPATA4, SPCS3, LINC00616, SLC7A11-AS1, COL26A1, ASB5, NAP1L2, CDX4,
SHROOM3, SPATS1, MIR4642, AARS2, CDC5L, FAM47E, SCARB2, FAM47E-STBD1, SLED1, LOC728175, ACSL1, MIR3945, LOC731424, LINC01093, CFAP97, HELT, SLC25A4, CASP3, MTNR1A, CENPU, F11-AS1, KLKB1, CYP4V2, F11, UFSP2,
LRP2BP, ANKRD37, PDLIM3, CFAP96, CCDC110, LINC00290, GABRA6, GABRB2, TMEM217, RNF8, STK40, LSM10, LOC100506085, NEK1, HSP90AA6P, MFAP3L, AADAT, HPF1, CLCN3, EVA1B, MNMIP1, THRAP3, NEIL3, AGA, STOX2,
WDR17, CHIC1, TSIX, MAP2K4P1, SORBS2, XIST, CAMK2D, GABRA1, RASGEF1B, IL12B, UBLCP1, LOC285627, RNF145, LOC285629, C1QTNF2, ADRA1B, CCNJL, FABP6, ZBED8, TTC1, SLU7, MIR3142, PTTG1, MIR146A, PWWP2A,
LOC285626, NAAA, SDAD1, EBF1, CXCL9, CXCL11, CXCL10, ART3, IRF2, PALLD, DDX60L, ANXA10, GABRG2, PPEF2, CBR4, VEGFC, DDX60, SNX25, MRPS15, OSCP1, FAM149A, CDKN2AIP, LOC389247, ING2, RWDD4,
CLDN22, CLDN24, TRAPPC11, WWC2-AS2, CIBAR1P2, WWC2, DCTD, ATP10B, MGC45800, UBR2, MIR1305, UQCRBP1, SH3RF1, UGT2B28, ASIP, LOC339975, TENM3, CD82, ENPP6, RRAGB, FOXR2, MAGEH1, MIR4536-1, USP51, MIRLET7F2,
MIR98, HUWE1, FAM120C, FAAH2, MOCS1, KIF6, DAAM2, ZFP42, TRIML1, TRIML2, TJAP1, LRRC73, DLK2, POLR1C, YIPF3, XPO5, TTBK1, ZNF318, SLC22A7, CRIP3, ABCC10, AHCY, TRERF1, E2F7, PAGE3,
PAGE5, MTRNR2L10, VCF2, WNK3, GPM6A, DNPH1, SRF, CUL9, LINC00869, H2BC18, C6orf132, MRPS10, GUCA1A, GUCA1B, CSRP2, ZDHHC17, UBQLN2, KLF8, PAGE2B, PFKFB1, SNORA11, MAGED2, TRO, MIR548M, TENT5D,
ITIH6, TAF9B, FRG1, KLHDC3, GNMT, CNPY3, PTCRA, MEA1, RRP36, PPP2R5D, PEX6, CUL7, MRPL2, PHF8, CCDC59, TBX22, PTK7, KLC4, KLHL4, RLIM, SPIN2A, SPIN2B, BBS10, OSBPL8, TAF8,
HSP90AA4P, PAGE2, ALAS2, APEX2, P2RY10, ITM2A, LPAR4, MIR4328, RTL3, CYSLTR1, GPR174, PGK1, TSR2, FGD1, GNL3L, MIR3912, HLA-DQB1, NPM1, CCND3, GABRP, SLC2A14, SLC2A3, LINC01366, MIR378E, C5orf58,
FOXI1, ARHGAP24, LCP2, METTL25, MAGT1, ATP7A, PGAM4, COX7B, NTS, MIR585, ABCB7, SPIN3, LOC100507205, NAV3, ATP2B1-AS1, EFCAB9, UBTD2, KCNMB1, SH3PXD2B, TLX3, FGF18, SPDL1, MIR617, FRG2, ATRX,
CYLC1, POU3F4, RPS6KA6, ALX1, MIR1252, ZC3H11D, RLIG1, CEP290, TMTC3, KITLG, RASSF9, PAWR, IL2, ADAD1, MIR218-2, PHLDA1, FGF2, POC1B-GALNT4, GALNT4, ATP2B1, RPL26L1, LOC100268168, IL21, CETN4P, BBS12,
ERGIC1, BLTP1, PRDM5, SNORA74B, ATP6V0E1, BNIP1, CREBRF, NKX2-5, PEX39, RPL7L1, STC2, RANBP17, LOC285593, LIN7A, MIR618, GLIPR1L1, GLIPR1L2, MYF5, MYF6, CDKN1B, LRRIQ1, TSPAN19, FGF16, HDX, CHM,
FOXP4, TREML2, MIR4641, NCR2, TREML3P, TREML5P, TREML4, TREM1, MDFI, PTPRQ, NEXMIF, ZDHHC15, ANKRD50, NAP1L1, ARSJ, NUDT6, RIPOR3, SMIM43, ANXA5, PP12613, CCNA2, EXOSC9, BBS7, TRPC3, DUSP1,
SH3BGRL, BRWD3, HMGN5, SIRPB1, NEURL1B, TBCC, ATP6V0CP3, BICRAL, PRPH2, BOD1, CAPS2, PARD6B, MIR613, GPR19, PPP1R12A, SLC6A15, KCNIP1, MAGEE1, MIR1973, NDUFA12, LOC728084, TFEB, PGC, OTOGL, MKRN9P,
NDNF, CLLU1-AS1, CLLU1, BTG1, UGT8, MIR577, NDST4, MAD2L1, SYT1, NBDY, PPFIA2, LRRC4C, DRAM1, KCNC2, MIR135A2, MIR4303, MIR1251, ACSS3, MIR4699, MYOZ2, FBXW11, ATXN7L3B, FLJ16171, NSG2, C5orf47,
CPEB4, KRT19P2, MIR492, PLEKHG7, TNIP3, LINC01252, FRS3, TOMM6, PRICKLE4, APOLD1, DDX47, MIR614, LOC100506314, GPRC5D, HTR7P1, TRAM1L1, HDIP1, C12orf42, STAB2, LINC01619, WASHC3, NUP37, KRR1, GLIPR1, MUCL1,
FAM234B, GSG1, IGF1, PMCH, PARPBP, MIR4634, MSX2, OR6C3, OR6C75, CREBL2, PHETA1, C4orf33, MIR548D2, MIR548AA2, HSPA4L, PLK4, SLC25A31, DUSP16, NEDD1, ARLN, USP53, FABP2, SLC41A2, LINC01061, PCDH10,
DRD1, SFXN1, HRH2, PRB3, UBE2DNL, POF1B, ZNF711, DACH2, LOC100507377, NR2C1, FGD6, MIR4497, TRPV4, GLTP, TCHP, GIT2, C12orf76, ANKRD13A, KCNH3, MCRS1, FAM186B, PRPF40B, UTP20, SPIC, ARL1,
MYBPC1, SYCP3, LINC00485, CHPT1, ASCL1, RPL13AP20, PRIMPOL, HEBP1, DUSP6, POC1B, TCP11L2, CKAP4, NUAK1, DUX4L7, CPLX2, ALDH1L2, POLR3B, GLYCAM1, DCD, LACRT, LINC01098, LOC100335030, BRAP, MRPL42, UBE2N,
LGALS9, PABPC4L, SLC9A7P1, LOC643770, SH2B3, DCN, OR6C65, OR6C1, OR6C76, OR6C2, GNPTAB, SLC5A8, CCDC63, INTU, PPP1CC, HVCN1, SLC17A8, GAS2L3, ANO4, METTL14, LINC01559, NR1H4, VEZT, MIR331, MIR3685,
FAT4, MIR2054, SPRY1, LINC01091, OR2AP1, TMT1B, OR10P1, ACACB, USP49, BYSL, MED20, MIR5700, CEP83-DT, FOXN4, OR6C70, OR6C68, FAM222A, FAM222A-AS1, TUBA1C, TUBA1A, IFT81, TUBA1B, EEA1, PAH, LMBR1L,
DHH, INSYN2B, BCDIN3D-AS1, BCDIN3D, NCKAP5L, MIR3922, GPRC5A, KSR1, TMEM263, LINC01465, MIRLET7I, MTERF2, LOC645513, MON2, WASHC4, SOCS2-AS1, SOCS2, ACTR6, GOLGA2P5, MIR1827, TMBIM6, PRDM4, ASCL4, PWP1, PPP1R1A,
PDE1B, TESPA1, NEUROD4, DNAJC22, TROAP, C1QL4, AVPR1A, SYNPO2, SPATS2, PRB4, EMP1, ATXN2, LUM, KERA, OR9K2, OR6C74, OR6C6, MYL2, VHRT, CUX2, SLC25A3, SNORA53, CEP170P1, PPY2P, LYRM9,
RMST, NOS2, ANAPC7, TCTN1, SNHG8, SNORA24, LARP1B, LRP6, SEC24D, USP44, DEPDC4, PDE5A, SCYL2, PGRMC2, NT5DC3, FICD, ISCU, SART3, CMKLR1, DNAJC14, TMEM198B, MMP19, POTEG, ORMDL2, SARNP,
GDF11, WSCD2, CD63, RDH5, ARL10, KIAA1191, CLTB, HIGD2A, NOP16, MIR4522, WSB1, LINC01060, APOOL, TMCC3, GNRHR, UBA6-DT, MMAB, STAP1, MVK, OR6C4, CACNB3, RHEBL1, CENPC, KMT2D, PRPH,
H1-7, LOC283332, FAIM2, OR10A7, TDG, HSP90B1, UQCC6, MIR3652, CRY1, LOC100505978, SNRPF, CEP83, PLXNC1, CORO1C, USP30-AS1, TMPRSS11D, SVOP, DAO, ALKBH2, USP30, UNG, SSH1, MAPK10, LOC728739, RXYLT1,
GTSF1, NCKAP1L, LARP4, ALDH2, CERS5, COX14, GPD1, KICS2, NDST3, TMPO, TMPO-AS1, RPL6, SCN8A, FIGNL2, CCER1, LINC00615, MAPKAPK5-AS1, ADAM1A, ERP29, TMEM116, COL21A1, CLEC1B, CD69, MANSC1, LOH12CR2,
LOC374443, CLEC2A, CLEC2B, CLEC12B, CLEC12A, KLRF2, KLRF1, KLRB1, CLECL1, CLEC2D, ABHD18, PRSS12, ACVRL1, MFSD8, ARPC3, RAD9B, PPTC7, ATP2A2, GPN3, VPS29, FAM216A, KRT18P55, MGAT4C, ZFC3H1, THAP2,
FAABTP, TRHDE-AS1, ELK3, CDK17, LINC00971, CRADD, TTC41P, FAF2, RNF44, AMDHD1, ASIC1, SMARCD1, ANKRD33, ATP5MC2, CALCOCO1, SELPLG, TMEM119, DOCK2, SATL1, SIMC1, KCTD10, UBA6, UBE3B, METAP2, WNT1,
WNT10B, DDN, PRKAG1, CCDC184, OR10AD1, BMP5, AQP2, AQP6, AQP5, FKBP11, RND1, DRC2, DDX23, ARF3, RIC8B, C12orf75, MIR1293, LIMA1, FAM186A, RACGAP1, HMGCLL1, TAMALIN, ATG101, ACVR1B, NR4A1,
TMPRSS11A, FTLP10, TMPRSS11B, TMPRSS11BNL, TMPRSS11GP, RFX4, LOC100287944, FMNL3, OAS3, OAS2, TBC1D3P5, TAS2R31, PPM1H, TBC1D15, MRS2P2, RAB21, PA2G4, ZC3H10, RPL41, HCFC2, RPS26, NFYB, DIP2B, PMEL, CDK2,
RAB5B, IKZF4, SUOX, DGKA, TPH2, PYM1, MAGOHB, KLRA1P, PYY2, NLK, OAS1, RPH3A, MIR384, NTN4, EPYC, MIR4701, ADCY6, BCL2L14, PRH1, PRR4, TAS2R10, TAS2R9, TAS2R19, OLR1, CLEC1A,
CLEC9A, CLEC7A, POTEM, NFATC2, MIR3194, GRIN2B, NOPCHAP1, SPMIP11, GABARAPL1, CDHR2, HAL, LTA4H, TAS2R20, TAS2R50, TAS2R13, PRH2, TAS2R14, TMPRSS12, ATF7, SNCB, MIR4281, LOC100652999, LETMD1, HIGD1C, SLC11A2,
EIF4E1B, HNRNPA1, NFE2, ATF1, LINC02381, CBX5, MIR3198-2, SMUG1, HOXC9, HOXC8, HOXC6, MIR196A2, LOC100240735, HOXC13-AS, HOTAIR, LOC100240734, HOXC11, HOXC10, HOXC13, HOXC12, ITGA7, BLOC1S1, BLOC1S1-RDH5, TSPAN17, NPFF,
NAA25, PFKM, ASB8, UPRT, TBX5, TBX5-AS1, GLT8D2, APPL2, KRT80, MIR148B, GPR84, DAZAP2, CELA1, GALNT6, BIN2, POU6F1, SMAGP, TAS2R8, TAS2R7, PLBD2, DDX12P, SULT1E1, CSN2, CSN1S1, LHX5,
SDSL, SDS, TRAFD1, HTN1, HTN3, STATH, CSN1S2AP, ACAD10, TMEM52B, ABTB3, MAPKAPK5, EPHA5-AS1, APAF1, IKBIP, CNPY2, KLRC4, LOC100507387, TMEM97, IFT20, LOC643201, HECTD4, QRFPR, KLRD1, EID3, LGR5,
SP7, GPRIN1, TFCP2, CSRNP2, MIR615, FLJ12825, HOXC5, HOXC4, SLC39A5, UGT2B4, LOC642846, OR4C45, MYO1H, RBM19, KLRC1, JADE1, TBX3, LINC02874, KRT73, UGT2A3, ATF7IP, FGG, FGA, FGB, SLC4A8,
COPZ1, ZNF385A, TMEM233, NOAZFP, CFAP73, SLC8B1, DDX54, RITA1, DRC10, TPCN1, YBX3, DTX1, ITGA5, TBC1D9, LALBA, OR8S1, SULT1B1, PCED1B-AS1, PCED1B, UGT2A1, ANP32D, LYLDT1, UGT2A2, CSN1S2BP, PRR27,
FDCSP, ODAM, CSN3, TMTC2, EPHA5, SLC7A11, IL23A, PAN2, LOC643339, APOF, STAT2, CCNT1, SNORA2B, SNORA2C, KANSL2, SNORA2A, MIR1291, FAM226A, FAM226B, TMT1A, ESYT1, MYL6, MYL6B, HCRTR2, FAM153B,
GFRAL, LINC00987, PZP2P, PZP, SRGAP1, LRAT, RBM46, AFG2A, TARBP2, AMHR2, PRR13, MAP3K12, PCBP2, DCHS2, MIP, TIMELESS, SMARCC2, SPRYD4, ENPP4, PLA2G7, SLC25A27, TDRD6, NDUFA9, DYRK4, AKAP3,
RNF150, PLRG1, H2AJ, H4C16, WBP11, KRT2, KRT72, GUCY2C, RBMS2, NOS1, ANKRD52, SFRP2, PRKAB1, HSPB8, PLBD1, LINC00934, C12orf56, RASAL1, MIR4698, UCP1, GARIN6, PHC1, M6PR, KLRG1, ATP5F1B,
BAZ2A, SNORD59B, SNORD59A, CLEC6A, RIMKLB, GXYLT1, LINC00499, SP1, NUDT4, COQ10A, CS, VSIG10, LINC00937, LINC00592, MIR511, MGST1, PEBP1, TRHDE, ZNF641, ZNF705A, CLEC4A, POU5F1P3, ARFIP1, MIR586, IFFO1,
GAPDH, MRPL51, SCARNA10, NCAPD2, RNF175, TLR2, ZNF740, SPOCK3, ANKRD66, LAG3, PTMS, GLS2, CD4, LRRC23, ATN1, C12orf57, PTPN6, MIR200C, MIR141, PHB2, SCARNA12, C1RL-AS1, C1RL, RBP5, C1R,
EMG1, LPCAT3, C1S, ENO2, RUNX2, VAMP1, NABP2, PLEKHG6, TNFRSF1A, ENPP5, CYP39A1, MAP9, NPY2R, FERRY3, RAD51AP1, KCNA6, GALNT8, FGF6, SENP1, CD27, TAPBPL, CD27-AS1, KSR2, KRT74, KRT71,
PTPN11, A2M-AS1, A2M, LINC00612, KRT82, ART4, C12orf60, SMCO3, KRT3, KRT1, KRT7, KRT4, KRT77, KRT86, USP15, RERG, KRT75, KRT79, KRT78, SUDS3, TMEM106C, MIR1178, ELMOD2, XPOT, BORCS5,
STRAP, POU4F2, SLC38A4, NOCT, PTGES3, RCAN2, RFC5, WSB2, UGT2B7, CLEC4E, CLEC4D, AICDA, MFAP5, A2ML1, MIR4472-2, TECRL, LINC00938, ACSM4, PIANP, SLC61A1, ANXA2P1, MIR3140, KCNA1, KCNA5, SDR9C7,
FHDC1, IL15, KRT81, MND1, COPS7A, TIGD4, NANOG, NANOGNB, CLEC4C, RDH16, TMEM154, TMEM131L, FOXJ2, C3AR1, NECAP1, CLSTN3, PEX5, LTBR, SCNN1A, TAS2R30, ING4, CSAD, ITGB7, ACRBP, NOP2,
LPAR5, CHD4, SCARNA11, ETV6, ZCRB1, GNB3, GPR162, P3H3, TPI1, CDCA3, SPSB2, USP5, SACK1B, DSTNP2, MIR4756, MIR620, NACA, CD9, HSD17B6, KRT76, TNFRSF21, HELB, IRAK3, SYT14P1, RNF41,
GUCY1B1, LOC550113, FBXO21, TRIM2, TESC, TDO2, ASIC5, FGF23, GABRA4, CIT, KRT6B, KRT6A, KRT5, MAP1LC3B2, RACGAP1P1, DBX2, COX7B2, ERP27, ARHGDIB, PDE6H, MGP, PTPRO, BTNL9, LINC00173, COL2A1,
EPS8, SCOC-AS1, SCOC, CLGN, GATB, LMO3, SRRM4, AMIGO2, OPN5, ADGRF4, LSM6, LINC01095, SLC10A7, RPS6, ACER2, CD163, CD163L1, PLEKHA8P1, KRT8, NTF3, KRT18, SUMO1P1, SKP1P2, ZNF384, TSPAN8,
CD2AP, RARG, MEP1A, SPRING1, HAUS6, PLIN2, DPPA3, APOBEC1, GDF3, PDZRN4, MLF2, RNFT2, PRSS48, STAT6, MIR4453HG, MIR4453, TLL1, HRK, LINC02389, PPHLN1, PRICKLE1, RPL13P5, PRIM1, ENDOU, RPAP3,
SHMT2, COXFA4L2, COMMD8, CCDC38, SLC48A1, DOK5, MAB21L2, KRT84, ZNF827, HNRNPAB, PHYKPL, KRT6C, NRN1, DYRK2, YAF2, ZNF354A, GMCL2, KLRK1, KLRC4-KLRK1, MED13L, IGFBP6, MGARP, NDUFC1, RNU6-34P, RNU6-33P,
SLC38A2, TAFA2, LRRK2, ADGRF2P, VDR, PFDN4, SLC38A1, TAS2R42, MGST2, DENND4C, RAPGEF3, ELF2, CNTLN, SLC24A2, ADGRF1, TBK1, TRIM61, FAM218A, HDAC7, NELL2, ZBTB39, ACKR5, TAC3, MYO1A, NAB2,
CLK4, TMEM192, TRIM60, SCAF11, MIR548Z, MIR548C, LEMD3, R3HDM2, CLIC5, STAC3, SNORD96A, SNORD95, RACK1, MIR1228, TTC29, ARID2, MIR4638, TRIM41, MIR548T, TFAP2B, LRIG3, TFAP2D, NXPH4, LLPH, TMBIM4,
MMAA, C4orf51, TIGAR, RERGL, SLC16A7, MIR4645, AACSP1, PTCHD4, ZFP2, RAB33B, IFNG, SETD7, TINAG, SLC2A13, ZNF454, KRT83, TXNRD1, GRM6, ZNF879, ZNF354C, FHIP1A, DERA, SOAT2, PGK2, CRISP3,
CRISP2, GASK1B, RHAG, EDNRA, NAA15, SMIM31, GMDS-DT, MIR3691, ANO6, SH3D19, APELA, FOXQ1, ADGRF5, ZNF217, GK3, MSMO1, MIR578, CYP24A1, TBC1D30, SNORD73A, MIR4799, NEMP1, LRP1, FOXF2, FBXW7,
TWF1, PPP1R3G, LYRM4, KCNIP4, IL22, UGT2B11, IRAK4, PUS7L, ATP10D, CHST11, TAOK3, KIF21A, LOC283335, TRIM7, TRIM52, SLC35B3, ANP32CP, REDIC1, ABCE1, ANAPC10, SERPINB1, IL26, MIR3974, NHP2, RMND5B,
RPP40, ABCD2, LINC01600, LOC340017, PTPRB, ECI2, TMEM144, PROP1, C6orf141, HULC, DCLK2, OR2V1, GNS, RPS3A, LOC100506207, PARP11, SAXO6, TMEM117, TKTL2, SCLT1, NPY5R, MSRB3, CAND1, NPY1R, PTPRR,
PRP4K, FAM217A, FAM50B, TEX56P, TMA16, TMEM184C, TMPRSS11F, CRISP1, DEFB113, DEFB133, DEFB114, CTSO, SERPINB9P1, ZNF354B, OR2V2, CCDC60, WRNIP1, OTUD4, ADAMTS20, N4BP3, SMAD1, SSR1, SNRNP48, DSP, BLTP3B,
TNS2, ANO2, GLYATL3, ARHGAP10

Low copy number (485):
LOC653513, PURPL, CDH6, NBPF9, PMCHL1, PRDM9, P2RX7, GUSBP1, WWTR1, CDH9, GOLPH3, CDH12, AGAP6, PFN1P2, MIR4279, ADAM22, LOC340113, KEAP1, PSG1, PSG7, PSG6, LOC100289650, PSG10P, LSP1P3, PRLR,
NUP155, GDNF, LOC340107, LOC646719, TNRC6B, RAD1, DNAJC21, BRIX1, EGFLAM-AS4, MIR3650, LIFR, RICTOR, PSG11, MROH2B, PTGER4, TTC33, SNORD72, LOC100506548, RPL37, LOC153684, HMGCS1, CCL28, LOC648987, TMEM267, LOC100132356,
NIM1K, ANXA2R, PAIP1, C5orf34, OXCT1, AMACR, C1QTNF3, RXFP3, ZFR, MTMR12, NPR3, SUB1, FYB1, INTS3, PDZD2, CTNND2, CLDN16, CAPSL, IL7R, RANBP3L, MIR580, SKP2, LMBRD2, CPLANE1, WDR70,
NIPBL, TTC23L, OSMR, TARS1, PIP5K1B, NNT, PRKAA1, SELENOP, ZBTB35, RIMOC1, FBXO4, PTCHD1-AS, PHGDH, SNED1, SLC1A3, NADK2, AGXT2, UGT3A2, C5orf22, GHR, PLCXD3, CCDC152, MALT1, UGT3A1, GON4L,
AIG1, SAP30L-AS1, DAB2, DROSHA, MIR548I3, CDH18, CARD6, C6, C1QTNF3-AMACR, LOC100272216, GTF2H2C_2, GTF2H2C, SPEF2, SELP, F13A1, GUSBP3, HS3ST3A1, EGFLAM, FGF10, DCDC2, MYG1, PFDN5, AAAS, ESPL1, AXDND1,
EFNB2, EPB41L4A, OSBPL10, C9, THSD4, MRTFB, GALNT17, CSH1, CIMAP2, BTF3, ANKRA2, UTP15, FOXD1, TMEM174, GUSBP15, CDH10, TMEM171, MIR4804, PMCHL2, SLC45A2, MIR4803, MAP1B, ENC1, GCNT4, HEXB,
ZCCHC9, DHFR, MTRNR2L2, FAM151B, AGGF1, ZBED3, CRHBP, SNORA47, S100Z, F2R, NCRUPAR, OTP, CARTPT, PTCD2, MRPS27, TNPO1, ANKRD34B, GALNT10, MCCC2, NSA2, GFM2, TRIM16, MYO10, CMYA5, BDP1,
DDTL, TENT2, MIR5003, DMGDH, BHMT, BHMT2, F2RL2, JMY, LOC644936, SPZ1, WDR41, FCHO2, FAM169A, SMA4, GTF2H2B, SERF1A, SERF1B, SMN2, SMN1, POLK, POC5, HMGCR, RPS23, ACOT12, TBCA,
SCAMP1, ZFYVE16, THBS4, MSH3, ZBED3-AS1, KGD4, CDK7, CCDC125, CENPH, TAF9, CCNB1, SLC30A5, F2RL1, CACNB2, C7, GSTT2B, MIR3977, SCARNA18, ATP6AP1L, MTX3, RASGRF2, MARVELD2, RAD17, RYR2, TMEM167A,
NRG3, HOMER1, LHFPL2, MARCHF11, ZNF366, DNAJC24, CKMT2, ADAMTS12, ANKRD31, XRCC4, CKMT2-AS1, CRSP8P, AP3B1, CGN, MIR554, ZNF687, PI4KB, RFX5, TIPE2, TNFAIP8L2-SCNM1, SEMA6C, VPS72, TMOD4, LYSMD1, SCNM1,
PSMD4, PIP5K1A, CERT1, HAPLN1, SELENBP1, SSBP2, H3C13, POGZ, ARHGEF28, S100A10, TCHHL1, RPTN, S100A11, BOLA1, H2BC21, H2AC20, H2AC21, SV2A, OTUD7B, MTMR11, SF3B4, PLEKHO1, FCGR1A, LINGO4, NBPF22P,
CELF3, OAZ3, RIIAD1, THEM5, THEM4, LOC100132111, C2CD4D, SERINC5, PRPF3, CREB3L4, SLC39A1, RAB13, RPS27, CRTC2, JTB, LTAP1, ADAMTSL4, FALEC, ECM1, MIR4257, MCL1, TARS2, MIR190B, CFAP141, KIR2DS4,
CTSS, ENSA, CTSK, GOLPH3L, ANXA9, CDC42SE1, MLLT11, C1orf56, BNIPL, MINDY1, CIART, GABPB2, C1orf54, APH1A, CA14, ANP32E, TCHH, FLG, TUFT1, EDIL3, CCNH, TJP1, COX7C, SNORD138, MRPL9,
DENND4B, GATAD2B, SLC27A3, HAX1, RPRD2, TPM3, MIR583, CERS2, IL6R, DIMT1, HORMAD1, PSMB4, PDE8B, HRNR, CRNN, FLG2, LINC01554, RFESD, GPR150, SPATA9, RHOBTB3, GLRX, ARSK, MIR4280, TMEM161B-DT,
VPS45, TDRKH, H2BC20P, MIR9-2, MIR9-2HG, ATP8B2, AQP10, PCSK1, UBAP2L, HCG4B, SETDB1, NUP210L, KIF2A, PRUNE1, LCE5A, CRCT1, LIX1, ERAP1, SNX27, DMRTA1, SKIC3, MIR3660, MRPS21, RGMB-AS1, RGMB,
LRRC70, LOC100289230, FAM81B, LNPEP, SMIM15, RORC, RIOK2, RASA1, TMEM161B, ATG10, CETN3, CHRNB2, ERAP2, CD109, EEF1A1, CHD1, SLC17A5, CAST, MBLAC2, POLR3G, BTBD9, KRTCAP2, THBS3, MIR92B, MUC1,
MTX1, TRIM64B, TRIM46, SHE, UBE2Q1, TDRD10, PMVK, MIR548AI, CKS1B, MIR4258, PBXIP1, SHC1, PYGO2, EFNA4, DCST1, ZBTB7B, ADAM15, EFNA3, LOC100505666, DCST2, IMMP2L, LINC01239, ARRDC3-AS1, ARRDC3, MEF2C,
OOEP, DDX43, KHDC3L, CGAS, MTO1, MIR2277, NR2F1, GTF2H2, LYSMD3, EFNA1, ADAR, IPO11, LENEP, LINC03122, FLAD1, DPPA5, LCE3E, KHDC1, RUSC1-AS1, RUSC1, LMBRD1, CLK2, ENTREP3, SCAMP3, LOC647859,
FDPS, MIR555, GBA1, DPM3, SLC50A1, KHDC1L, MIR4282, POU6F2, NR2F1-AS1, MIR30A, PKLR, HCN3, MIR30C2, OGFRL1, ASH1L-AS1, GBA1LP, POU5F1P4, KCNN3, ARNT, LOC100506804, COL12A1, COX7A2, LINC00472, COL9A1, ZSWIM6,
NKAIN3, VCAN, ERCC8, POU5F2, FAM135A, SDHAF4, PVT1, CDC50A, CSMD2, ELOVL7

Set: SKLU1
Non-small cell lung cancer cell line. (BRENDA Tissue and Enzyme Source Ontology, BTO_0003029)
